pancreatic acinar cell adenocarcinoma
Danio rerio, Alliance of Genome Resources disease annotations

A pancreatic adenocarcinoma that has material basis in cells with morphological resemblance to acinar cells and is associated with increased serum lipase.

Identifier: DOID:5742
Synonyms: pancreatic acinar cell carcinoma
Parent terms: is a acinar cell carcinoma; is a pancreatic adenocarcinoma
Evidence codes: IEA electronic annotation

Associated genes (2):
- braf (B-Raf proto-oncogene, serine/threonine kinase): implicated via orthology, IEA based on BRAF (Hsa)
- src (SRC proto-oncogene, non-receptor tyrosine kinase): marker via orthology, IEA based on Src (Rno)
